Organism: Mus musculus (genes given as human orthologs)
Source: Harmonizome dataset Allen Brain Atlas Adult Mouse Brain Tissue Gene Expression Profiles
Set type: tissue
Association: gene-tissue associations by differential expression of gene across tissues
Measurement: gene expression by in situ hybridization

High expression (332):
GNB4 PRSS12 CYLD B3GNT2 JCAD GPR155 SDK1 SYNDIG1L P4HA1 HS3ST2 KCNK2 PTGS1 PDE7B GNG2 GCNT2 KREMEN1 WARS2 LOC728637 ASIC4 TMEM247 MICU1 CLDN17 SHB IGSF21 INS
NGEF INSIG2 SERINC4 ATOH8 RARB C12orf71 ST3GAL1 SMPD3 PDRG1 ORMDL2 CLRN1 RTN4 CATSPERB GXYLT2 LRRK2 IVNS1ABP PKN1 GNB5 XKR7 POPDC3 TYROBP RPS6KA5 RASGRP2 ADD1 CAP1
GPR158 VIPAS39 DACH1 TPPP2 LPL RASD2 SNRPB2 ELP6 CPLX3 LNX1 LRFN2 CIT CALN1 CAV2 ACVR1C GPATCH1 SLC41A2 TBC1D8 PHACTR1 RMND5B ZSWIM6 GPR21 BMP8A CACNB1 TMC2
DLGAP3 BMP3 CYB5A STK26 OPRK1 GPRIN3 B3GALT2 GSTK1 ACVRL1 ACTN1 SEMA4B GNAO1 SERPINA9 LUZP2 ANKRA2 MBNL2 E2F3 AMZ1 PDGFC PPP1CA TXNDC15 ITGA5 MINDY2 CSNK2A1 CCN2
SH2D5 MELK STRN SYT12 SREBF2 RGS9 KCNMB4 MALSU1 TCTN3 ABLIM2 BCDIN3D CDHR3 DRD1 COCH GNAL MED22 MAN2B1 GAL3ST3 CHST1 BAG5 VRK1 STK38 RASGEF1A MLF2 GALNT14
ZNF830 ANKEF1 CHMP1B INSYN1 TMEM50A PHF14 DUS4L ADORA2B SLC35F3 ATP5MF-PTCD1 PENK GAS2L3 SH3RF2 ACKR3 MTA1 PTPRU TRIM50 SPEG GRIK5 BBS10 KLHL2 POLA1 TRPM8 DNAH14 CASK
DYNLT5 TMBIM4 TESC GPR6 AK9 FBXL16 GPD2 MUC20 SLC41A1 WDR4 OXCT1 CLSPN AP3S1 CETN2 ACY1 AKAP1 OR7C1 TPX2 OSBPL8 GRINA CDPF1 NFYA RHOT2 PCP4 FOXRED2
PRKAR2B PRPF39 GTSF1 SLC22A1 SLC30A7 CIPC METTL13 PPP2R2A ARHGEF9 CMTM2 MICAL1 CDH13 SPPL2C NECAB2 ERICH6 PRKCI PADI3 GPBAR1 CWH43 KIAA1217 ADORA2A CD47 RGS7BP PJA2 GIPR
DOLPP1 TFEC CTCF GSG1L PDGFA BCR RTN4RL2 ALDH1B1 SDK2 CHRND ACTG1 FBXL3 CD4 STK32C GDF5 PPP1R1B C4orf50 TP53INP1 TACR1 PRKCE SLC25A14 TPD52 SUMO3 EPN2 POLA2
TAS2R31 TMEM40 NDFIP2 OCRL CHRM4 ITGA7 NPEPL1 CDK15 HMBS OTC PARD3 LRRIQ1 E2F7 MMADHC STXBP5 SLC35E1 NPPC LYPLA2 GALNT2 TTLL10 KAZN TBR1 CCR10 RUNX3 HTR2A
ATP2B1 LRRC66 BBIP1 PPP6C ISLR2 SLC35A4 MBD2 AFG1L VPS53 PRADC1 CCNG2 PRRC1 PIBF1 TPM3 SF3B5 STMN1 PLXNA2 TOMM70 NTNG2 DRD2 NAGK BCL11B SMAD4 VOPP1 POU5F2
EFNA1 NSG2 FOXN4 ST14 FHL2 RGS20 PMEPA1 HIPK4 KLF9 MBD3 TMEM88 GPR88 ARPC3 GHDC MSTN COL23A1 IFT56 NEXN GIT1 A1CF PDE1A NDST1 APOB ROM1 VPS29
PROKR1 CWC25 LIPT1 RIC8B SUCLG2 PDE10A OAZ3 CEBPD PDLIM1 PPP3CA PIGW CASP3 HAAO CNIH4 RUNX2 STRA8 TMEM121B RAC1 OR11A1 RXFP1 PIWIL1 MERTK SLC25A29 LANCL2 CBR3
LOXL4 TLE4 ELMOD1 PUM1 RTN1 AFG3L2 HOXD13

Low expression (331):
NRN1L, KCNJ16, HYCC2, SGCG, CCND3, KNDC1, TMEM145, ITGA8, AP5B1, ANTXRL, SLC51A, WNT6, VAMP1, RNF212, HEMK1, PTH, SLC29A4, STX18, PIP4P1, TESPA1, PRR5, PAPPA2, SLC13A3, TAS2R13, SLC2A4,
HAL, IVD, CRYGN, CAPRIN2, SLC16A3, GJB6, LAPTM4A, PRSS58, TEX11, PDIK1L, TCAF2, CD84, ARHGAP12, SLC44A4, CUBN, CCDC92, PLA2G2D, IGSF23, TMEM41A, MCM8, KDF1, AMACR, GALE, CYP2C8, SDSL,
UPK3B, ICMT, PODXL2, YARS1, GGACT, SPAST, TMEM106C, RERE, NDRG3, GDF11, TAS2R42, NUBPL, DISP2, PLCXD2, ASF1B, ARL5A, ZNF559-ZNF177, MCC, TMEM225, EFEMP1, LGALS3BP, LRRD1, BIK, CABYR, MRPS11,
NME8, SLC66A2, SLC43A1, SLC38A2, PGGHG, CARMIL3, CXCL6, ETNPPL, STAT1, OR1M1, CHTF18, ARHGAP6, OR51E1, TTC4, PARVA, CYP3A7, B3GALT4, FNBP1, ADCY8, RTEL1, TIE1, MGMT, PRSS36, CDH3, CFAP300,
PALS1, PLA2G12A, KCP, PGGT1B, DPT, TEAD1, CBLN4, C5AR2, NUPR2, PALM2AKAP2, MYL2, RIT2, CRLF2, OTOP3, GRAP, MAP3K1, NDUFA1, QRSL1, JUND, MAP3K20, SPARCL1, KBTBD2, TINAGL1, TTC34, GFRAL,
CRYBG1, ARMH1, ABHD11, SPINK8, SLC35E4, P2RY1, IZUMO3, TMX1, HENMT1, KCNE2, FAU, HCN4, AVP, DENND1B, LAMP1, PIGG, EFEMP2, MPLKIP, STMN2, USP8, CPLANE1, POU2AF3, DNAJC27, ACSM4, PBLD,
MTHFD1, CTSW, COL4A6, CLDN4, SFRP2, ADCYAP1, CSRP2, ARID5B, TIFA, RNF213, MBD5, LNPEP, TOMM40L, CREB3L1, ATP13A2, CASP8, ATP6V1B2, NBEAL2, TSPAN6, RNF115, DNAH11, LRAT, ERMARD, FCHSD2, WNT2B,
BLOC1S4, IQSEC1, ZNF24, SPTSSB, HEMGN, KLHL25, SYTL3, TRAF5, PPIB, IL27RA, DPYSL2, ELAVL3, GDAP1L1, DIPK1C, NR2E3, KAT5, TNRC6A, CKMT2, TXLNG, MAGEB18, CLIC3, DLX5, SLC25A18, NPR1, PIM3,
LPXN, ANKRD33, YPEL4, TRIM42, MAVS, BEX3, DOCK7, LYRM1, TSPAN8, NDN, RPS7, SYCE2, MTHFS, PNMA3, PLCE1, NRXN1, XAB2, PPARG, MAP7D3, CES4A, PIGT, FAM89B, GRM6, HEPACAM2, NUDT4,
PPOX, CYP39A1, SECTM1, FILIP1L, ENDOG, PRXL2B, FAM124B, FAM168B, SDHAF3, TPRA1, S100A3, PLAAT3, SEMA6A, SERP1, D2HGDH, PYGB, FAM193A, CADPS, HERC3, RNF7, PTPRCAP, SLC25A45, DSG3, CIB3, HERPUD1,
TOM1L2, TARS1, MTNAP1, ALPK3, FLNB, LRIG1, CATSPERG, HDHD2, MC3R, ODF4, EIF1B, PACSIN2, WDR5B, ZCRB1, LCP2, OR3A3, FAM161B, PCNX3, MYB, PLPP2, OR51S1, CLDN10, ASF1A, CDH22, MTSS1,
ODF2, UBASH3A, LPIN1, HOXC9, DDX47, FBXL8, OR9Q1, SMOC1, EIF2AK4, EDN1, TMEM107, STAT3, ACADL, RNF170, CTIF, OXLD1, DGCR2, OR1J1, TMX4, MRPL1, TRIM56, GADD45GIP1, SRSF11, RBM4B, NDUFC1,
KCTD5, ATP1A4, DVL3, TSC22D4, OR9A2, PSTPIP1, TMEM232, C1orf50, NEMP1, TSPAN4, UBA2, GPRC5B, B3GALNT2, NRF1, SLC9A8, NEK8, PNPLA6, BTD, AGBL1, ANXA5, TRIM28, CAMK2D, SIGLEC9, DNAH5, UTS2B,
ATP1B2, RANBP10, SNTB1, VCP, OR7C2, NKRF

Gene set: bed nucleus of the external capsule
